Kinase: EPHA2 (EPH receptor A2)
Species: Homo sapiens
Database: KEA3, HIPPIE library
Content: binding partners from HIPPIE

Interacting proteins (146):
TP53 NCSTN KPNA4 EPHA2 TARDBP PTPN7 FANCD2 ITGAV SSR3 PPM1L PDGFRA PSME2 TMEM216 CDH5 SOCS2 EPHA7 ARNT AURKA PTPN11 AKT1 MET NTRK3 EFNA4 NF2 NF1
NFIC ITGB3 MAP2K3 RBL1 HSP90AB1 TIAM1 DUSP19 EZR GJB7 NTRK1 PIK3R1 RASSF1 RAF1 ACP1 CBL MRAP2 RELA KDELR2 MRPS35 ITGB1 PTEN MSH2 SDC1 CLTC HIF1A
CD44 NDUFA13 MAPK14 CCND2 HGF GLIS2 GRK2 ARRDC3 SLC25A41 ERBB2 FGFR4 INPPL1 EGFR MAP2K6 RAD18 TGFB1 BET1 PKM ABCB5 GRB2 TPTE2 CDK17 CDKN2B RASA1 EFNA1
CIRSR UBE4A HSP90AA1 RD3 CBLC ILKAP NUDT9 CTNNB1 SMARCAD1 HEXIM1 SHC1 PIK3R2 EFNA5 TES AP2S1 MICALL1 EEF2 MYC CDK4 ARAF CLDN4 DUSP18 ITGB5 LAMP1 STYX
TEAD2 TGFBR1 PTPRR LSM7 AP2A1 GATD1 DUSP26 TSG101 SLA MAS1 MAP2K5 OPCML TMEM185A LATS2 EPS15 GRM1 CUL5 APP BECN1 MDM4 ELAVL1 GOLIM4 SOCS6 NOMO1 EFNA3
SF3A3 AP2B1 TMEM17 PTK2 VPS4B DUSP29 TGOLN2 ITGA3 CDKN2C FZR1 CDK6 CDH1 CDC42 CYP2S1 RAB9A AP2M1 LRRIQ1 EFNA2 TPTE STK11 CCR1
